maintenance of protein location in cell
Homo sapiens, miEAA, miRPathDB GO Biological process mature

microRNAs (11):
hsa-miR-1-3p hsa-miR-155-5p hsa-miR-184 hsa-miR-199a-5p hsa-miR-222-3p hsa-miR-223-3p hsa-miR-493-3p hsa-miR-517a-3p hsa-miR-517b-3p hsa-miR-517c-3p hsa-miR-92a-3p
